Activation of the AP-1 family of transcription factors
Homo sapiens, miEAA, miRPathDB Reactome mature

microRNAs (10):
hsa-miR-203a-3p, hsa-miR-550a-3p, hsa-miR-668-3p, hsa-miR-139-5p, hsa-miR-125a-5p, hsa-miR-450a-2-3p, hsa-miR-196b-5p, hsa-miR-9-3p, hsa-miR-216b-5p, hsa-miR-214-3p
